Organism: Homo sapiens
Source: ChEA3 tissue library, hematopoietic
Content: genes co-expressed with the factor in samples of this tissue

Co-expressed genes (300):
UBL5P2, TRAPPC2P5, RP11-73B8.3, RP11-641A6.8, RP11-680G24.1, PRMT5P1, RP5-1065J22.4, TMF1P1, OR8B12, RP11-805L22.1, RP11-583F24.5, RP11-420H19.2, AC009237.5, MRPS31P1, NDUFB8P2, RP11-643N23.1, IGLV3-15, PRM1, MTCL1P1, OR5AK1P, CLEC7A, OR5B1P, CTD-2518G19.1, RPL29P29, OR13J1,
PPIAP17, OR13C6P, RP11-463J7.3, IGHVII-26-2, AC092580.2, RP11-310K10.1, RP11-72M10.8, DNAJA1P1, AP001342.1, CTD-3187F8.12, RP11-347C12.8, RP4-640E24.1, RP11-380N8.6, TNIP2, CD302, RP5-837O21.2, RP5-1053E7.3, OR5B15P, ILF2P1, NEK4P3, ARL2BPP5, RP3-412A9.12, SULT2B1, TRIM64FP, TRGC2,
IGLV3-24, OR10P1, TMEM270, SIGLEC8, OR2T3, RBMXL2, HEATR5A, TFAMP2, IFT172, TUBD1, HOXD12, RP11-355I22.8, AMER2, CTD-2028E8.1, RFC3P1, RIPPLY3, RP11-973N13.2, DEFA10P, RP11-758I14.2, RP11-342M1.7, CHAMP1, ADCY10, MYOZ3, RP5-967N21.2, AC128677.3,
ATP5MC1P8, TRIM37, RPS10-NUDT3, CCNB3P1, BFAR, OR8B6P, SMARCAL1, RP11-120I21.3, CSPG4P12, ATP5MFP3, AK7, DCTN3, PPIAP1, IQCE, IL1RAP, RRAGC, AMDHD1, RBMY3AP, NR2C1, RP3-340B19.5, ZFR2, CYP46A4P, RP11-323K10.1, POM121L12, RP3-450M14.1,
SSU72L3, ZNRF2P3, RP11-299A16.1, KRTAP20-3, RP11-655M14.14, ZCCHC13, CTD-2593A12.2, RP11-307N16.7, RP11-170L3.2, RP11-697E23.1, OR2A3P, ABCB9, MSANTD2P1, OR4M1, RP11-517B11.6, ACSBG2, RP11-737F10.1, MIPEPP2, OR4A49P, SCN11A, ZFAT, GHSR, VDAC1P9, TRAV18, DIP2C-AS1,
AC009161.1, RP11-310N16.1, NRN1, HORMAD2, C2orf81, RNGTTP1, SAA4, RP11-19G24.2, RP3-389A20.5, TMEM40, RP11-12A20.7, AC114812.10, APOOP3, ZNF534, MAGEB6, WARS2P1, HSFY1P1, BRIX1P1, SGIP1, CT45A7, RBM22P2, NDUFC1, METTL21C, CHFR, RP11-1109M24.12,
MTND4P27, HOATZ, MBTPS2, RP11-63N3.2, DBIL5P2, SEPTIN14P1, AC018892.3, ADH7, CEP41, RAX, NPY4R2, SHCBP1L, KRT126P, DMKN, RP11-144C9.1, METTL6, CAVIN4, AC007875.2, RP4-614C10.4, AC073072.1, TTC34, DPPA3P3, KIFC3, MS4A4E, PPARA,
AP000889.1, NEGR1, EFCAB6, ERVV-2, PCDH15, CH507-145C22.2, CHAF1B, CH17-140K24.8, OR7E111P, AC016577.1, AC007326.1, AC104389.31, OR4D5, COL27A1, WFDC13, RP11-813P10.2, RNF6P1, EI24P4, HLA-L, KLC3, RP11-170N16.1, PIWIL1, RP11-100G15.10, PPM1E, DNM1P31,
PRR5-ARHGAP8, RP11-346C16.2, SALL4P7, DCP1A, CNN2P3, AC130360.8, RPL32P26, ZC3HC1, DDX59, GAPDHP41, RP11-577N1.2, CDH12, RP11-179H18.8, USP37, NPC1, GADL1, MROH3P, EFCAB3, QPCTL, SLC25A39P2, ANKRD20A11P, FRG2C, ST7L, SYT17, MIA3,
EIF1P3, VGLL2, TRAV9-1, ANKS1B, IGKV3OR2-5, C12orf60, FAM86DP, CERS3, LTO1, CLXN, TRABD2A, RP11-101E19.8, SHMT1P1, GSTA7P, KIF14, MTND4P28, ZFYVE19, SGSM1, RP11-132E11.4, RBMY1J, H3P41, TSSK1B, ZNF519, RP1-27O5.3, CTD-2358C21.2,
ZP2, TRBV23OR9-2, KRT18P67, DPF1, OTOP2, KMO, RP11-451O18.1, SLC26A11, PPIAP28, OFD1P18Y, HECW1, CNN2P6, GPKOW, ZNF43, RP11-30P21.2, DPY19L1P1, CTD-2060F24.1, RPL7AP56, DEFA7P, KRTAP4-1, TIMM10B, PLCD4, RP11-174O3.1, RP11-313I2.13, FBXO40,
SLC17A4, OR4A43P, TSKU, RFKP2, OR10A3, CATSPERG, MAGI2, OR2S2, CPT1C, SDR42E1, CTD-2269E23.3, NUS1P3, SEPTIN14, ZDHHC24, RP11-809H16.3, INSL6, RDH16, ERVMER34-1, POTEM, RP11-788A1.1, PLEKHA5, TRIM4, MYH1, KRT8P23, ODCP

Transcription factor: ZNF586 (zinc finger protein 586)
